# TG(20:3(5Z,8Z,11Z)/18:4(6Z,9Z,12Z,15Z)/20:3n6)

Organism: Homo sapiens
Source: Harmonizome dataset HMDB Metabolites of Enzymes
Set type: metabolite
Association: protein-metabolite associations by manual literature curation
Measurement: association by literature curation

Genes (34):
MOGAT2, PLB1, CES1, LIPG, PNLIPRP1, APOA1, MTTP, CPT2, CPT1A, PNLIPRP2, LIPE, DGAT2, MGLL, PNPLA3, APOA4, CPT1B, PNLIP, APOA5, APOE, LIPF, DGAT1, PNPLA4, APOC3, LIPA, MOGAT1,
CETP, P4HB, LIPC, CEL, CD36, APOB, SLC27A1, LPL, MOGAT3

Link: http://www.hmdb.ca/metabolites/HMDB51307
